GO term: MIS12/MIND type complex
Species: Aspergillus nidulans FGSC A4
Database: Gene Ontology annotations
Description: A multiprotein kinetochore subcomplex that binds to centromeric chromatin and forms part of the outer kinetochore. It helps to recruit outer kinetochore subunits that will bind to microtubules. In humans, it consists of MIS12, DSN1, NSL1 and PMF1.
Identifier: GO:0000444
Synonyms: MIND complex
Parent terms: is a outer kinetochore
Aspect: cellular component
Evidence codes: IBA biological aspect of ancestor; IEA electronic annotation

Genes annotated directly (5):
- ANIA_03187 (Mis12-Mtw1 family protein): part of, IBA; IEA
- ANIA_08263 (PMF1/NNF1 family protein): part of, IEA
- ANIA_04996 (uncharacterized protein): part of, IBA
- ANIA_00276 (uncharacterized protein): part of, IBA; IEA
- ANIA_00960 (MIND complex subunit MTW1): part of, IBA
